# Single cell expression cluster 19: Cerebellar purkinje cells - Neurotransmission & signaling

Organism: Homo sapiens
Source: Human Protein Atlas

Genes (47):
ABCC12 ARHGAP32 ARHGEF33 ATL2 AUTS2 B3GALNT2 BCAR1 C12orf56 CALB1 CEP76 CNTN3 DAGLA DGKZ FAM220A FSTL4 GARNL3 GPR63 GRID2 GRID2IP HUNK IL17RC INSYN1 ITPR1 KCNMA1 KCTD8
KIAA1549L LARGE1 LINGO4 LRP8 LYSMD4 NIPAL2 NPTX1 OR5B2 OR8B8 PPP1R17 PRKCG PXYLP1 RASGEF1A SHANK1 SHANK2 SLC1A6 SPTBN2 TMEM200B TRIM9 TRPC3 WASHC2C ZNF385C
